Organism: Homo sapiens
Source: Harmonizome dataset TargetScan Predicted Nonconserved microRNA Targets
Set type: microRNA
Association: target gene-microRNA associations predicted using nonconserved miRNA seed sequences
Measurement: association by computational motif search

Genes (626):
SPDYE3, SYT15, SOX9, KIRREL3, STYXL2, GALNT9, SLC39A10, TARS3, PKHD1, FADS1, MNAT1, FAM120AOS, COL25A1, LPXN, TRIM5, CHRNA1, CHCHD4, SPDYE6, LYN, SPDYE5, BARHL2, LOC554223, TSSK4, EYA2, RLBP1,
MYOCD, ID4, ZNF774, LBX2, OGFRL1, S1PR3, PCNX1, ZBTB7C, OR2H2, FKBP10, ZIC1, CD207, SPDYE1, CRB3, FBLN5, LINC02872, MEPE, KRT32, FGF17, CCIN, CRISP3, ZSCAN31, SMO, ELL, OR6A2,
ZFYVE27, APOBEC2, TMEM203, TVP23C, CNPY1, NMUR2, HBP1, PRKACG, COG5, TBX5, WDR55, ODF2L, IGF1, SP1, NET1, HPSE2, MANEA, TDRKH, RAB13, HTR3B, SUN2, CMKLR1, SPMIP9, COBLL1, ZNF441,
CD44, DGAT2L6, EXO5, ST7L, ZNF322P1, TRIAP1, LRRC8D, CSPG5, ZNF589, C5orf63, DTD2, PDK1, SEL1L3, CNOT8, TRIM10, TMCC2, PRDM13, ZSWIM3, ARSD, LINC02898, IFNAR1, AGFG2, MYCL, NF1, TNC,
PLA2G4F, DNAJC27, DES, POLR1A, HS3ST6, SLC27A3, ERP29, NRAP, BIRC6, EPPIN-WFDC6, PPP3R2, BRD8, MFSD6L, B4GALNT1, KLHDC8B, DNASE1, SOCS5, CA14, TLK1, GNE, NDUFAB1, P2RY10, COMP, MUC13, KCNE4,
ZNF26, STX5, SLC37A4, AIMP1, HLA-DRB5, LRP6, CARMIL1, ETV1, EIF4EBP1, TBC1D4, MMAA, ADTRP, ADCY2, PLD5, GJB5, GRIA3, KCNJ1, ZFYVE26, RPTN, HSH2D, FAM204A, SMARCC2, ZNF705D, IL17RA, ZNF705A,
IL12B, SHPRH, LRCH4, UBE2QL1, GCNA, TTLL5, GYPA, RLIM, PTPRO, CASZ1, SYTL4, EXOC6, LDB3, POU6F1, TLR7, CDK3, SLC52A3, ZNF626, FOCAD, SVEP1, FOS, LETMD1, GNL1, ERP44, GATC,
COPS3, EHD3, ACTN3, SLC44A2, ZBTB37, PELI3, RP9, POPDC2, CCNF, TMEM215, CHRND, KRT80, GDAP1L1, SAE1, SEC31B, SLC17A9, FCAR, PIK3C2B, FEN1, G0S2, EVPLL, P2RX4, ALPK3, NXPE3, SRPRB,
GRINA, AUNIP, EXOC2, SPR, TIMM50, ZNRF2, CMTM7, MAD2L1BP, DHTKD1, RNF141, PIWIL3, ZNF470, LYPD3, ASH1L, C2CD2, PLA2G4E, VWCE, PSMC3IP, MTFR1L, MED11, EGFLAM, JDP2, MAP4K5, TCAF2, TMEM151A,
NRXN1, SPAG8, DHX38, PDLIM2, ACSM2A, CTPS1, MSI2, TGFB1, SCARB2, TCF7, TREML2, ANKRD40, ZBTB44, IL17RE, EDA2R, ITK, KCNT1, EPHA10, RUFY2, FRMD4B, ZNF75D, SLC24A3, WIPF2, CLTA, DNMT3A,
EPOP, ZNF629, SYN2, PTGDR2, PTPRS, ANKLE1, TNP1, RALGPS2, CSRNP1, RBM41, PDP2, MACROH2A2, YIPF3, MOSPD1, KCNH3, PPT1, KIF26A, CALU, HHIPL2, MRGPRF, AP1G1, OTUD1, SRD5A3, RXRA, SAMD5,
TPRA1, NWD1, DTNA, GNAT1, PLEKHA7, MXRA7, NAB2, CCNP, ZNF618, ANTXR1, ASB2, PCBP3, ACSL3, WNT10A, ATG16L1, INPP4B, QNG1, PGM3, ZNF91, HNF4G, HABP2, SLC25A23, FUT1, DEPP1, APOL1,
BAG5, SACK1H, RTN4RL1, PRICKLE1, LYPD6B, TGM2, KAAG1, TTYH2, ZNHIT6, CARINH, RNFT2, EDN1, ZNF558, WFIKKN2, TRAF6, SERTAD4, APMAP, PPP1R1A, NKX2-4, QKI, SNX21, LACC1, CLDN10, CACNG1, PACS1,
TREM1, SEMA3B, PLCB1, ELF3, CCBE1, BSN, TP53RK, SLC6A6, CA10, GSTM3, POLA2, ZNF185, RPS6KA1, BMF, MRPS14, PRCD, RAPGEF3, ARL4D, POLR3H, DIDO1, KIF12, FCRL4, XPO5, PIK3IP1, SLC2A10,
EPHB1, AQP2, TAF5L, SLC4A8, DNAJB5, GYS1, PITPNC1, ACSM2B, HOXB13, EFTUD2, TPD52L3, CDADC1, ZNHIT1, C16orf54, TNK1, RAET1E, ZNF674, SLC6A8, HSPG2, BTN2A1, CMTM5, DNM3, GJA1, GFOD1, CDKN2B,
DIABLO, FAM170B, UCP3, CKAP2L, SLC24A4, CTU1, PHKG2, FTSJ3, SEMA5B, MARK4, MMAB, SPTLC1, MGA, RABGAP1L, SELENOF, ZNF197, CD300LF, ZNF526, NR1D2, SUSD6, YPEL4, CYTH1, ZNF275, STARD4, C16orf82,
BTN2A2, KCTD11, PHB1, SPMIP5, CCM2L, MYD88, NECTIN2, ZCCHC2, SLC7A8, OR2H1, C1RL, SHOX, PEDS1, PRLHR, EEF2KMT, PLA2G2F, STOM, HCFC1, MSH3, GPR65, CLYBL, C10orf67, STAMBPL1, ZBTB18, EDN3,
EDN2, SASH1, SULF1, FRZB, GMEB2, PTCH2, RAB17, FOXJ1, GIMAP4, TGFBI, ATAD3A, GJB4, PRDM2, MTSS2, OGFOD2, RAB14, HGF, PPP5C, CREB5, NFRKB, PRR29, AIFM2, SH3RF3, POLH, ZBTB40,
POFUT2, KCTD2, ZC3HAV1L, GPR156, PLEKHG3, SRSF1, A2ML1, KCNJ5, MADD, LTB4R, KRT13, MFSD6, TYW3, TBL2, HIP1, CD300LB, ARHGEF26, TMEM18, FKBP5, CPEB3, SHMT1, ABCD4, YIF1B, MRO, GRM2,
ADM2, GREM2, KDM4B, PATE4, PTPDC1, CDH12, M6PR, SFRP4, WNT10B, ZCCHC8, SLC28A1, SLC25A37, RNF185, PRR11, ZNF333, FBXO40, KLHL9, STAC2, ARPIN, LTA, MIGA2, SLC39A8, PCK1, CXCL2, DELE1,
SCML1, GCOM1, BCL2L11, ARL4A, FARP1, NHLH2, CALML4, ZNF385C, RPTOR, ADRB1, EPB41L5, SMPD3, TNFRSF13B, SYP, UNC5CL, LRRFIP1, PRIMA1, LRRTM4, LRIG1, CELF1, HYCC2, HLCS, TGFBR2, KLHL14, LUZP6,
FEZF2, MMP19, KCTD16, OSR1, PNMA5, MRPL22, ARMC3, ZSCAN22, ASTN2, KASH5, PI4KB, EGF, UTRN, PANK1, LMLN, BCCIP, HOXA11, PCP4L1, TMEM185B, SYT11, PELI2, SCNN1B, ZNF74, NIPSNAP1, A1BG,
RIOK3, GPR17, CMTM6, BRD4, IGFBP5, PMM1, BTNL9, KIT, CNTNAP5, ZKSCAN1, BTN1A1, ANKRD1, CD86, PTPN1, NR3C1, ALK, PTGDR, GJA5, ANGEL2, AKR1D1, FCGR2B, CD53, PINK1, CCR5, PIEZO2,
TLR8, RPP30, SIGLEC5, GDAP2, FCGR2A, CASR, SEPTIN9, MACROD2, RAD18, FAM216B, CMTR1, CMTR2, ATPSCKMT, LMOD1, ENPP6, LTBP1, ISM1, PCYOX1, PLA1A, SCN2B, NAV1, CCR1, TRPM8, PIN4, EGFR,
ZNF501, PPP1R12B, C10orf105, GRID1, SERPIND1, ACTN2, GPR180, GCSAM, CHMP1B, MTNR1B, SNIP1, TMEM209, RIMKLB, CPXM1, B4GALT2, NNAT, GPRASP3, ZMYM4, SKI, TMEM167B, ATAD2B, NUAK2, ZNF322, MYO1F, SAA2,
MYLK2

Gene set: hsa-miR-4723-3p
Link: http://www.targetscan.org/cgi-bin/targetscan/vert_70/targetscan.cgi?mirg=hsa-miR-4723-3p
